C19orf44 (Homo sapiens): relations recorded in curated interaction databases

C19orf44 interacts with BIRC2 (IntAct/BioGRID) [PMID 28514442, 33961781]; CBY2 (IntAct/BioGRID) [PMID 25416956, 32296183]; CCDC57 (IntAct/BioGRID) [PMID 32296183]; CDC37 (IntAct/BioGRID) [PMID 21900206]; CFAP184 (BioGRID) [PMID 33961781]; DCTN2 (BioGRID) [PMID 34079125]; DUSP16 (BioGRID) [PMID 33961781]; DYNLL1 (IntAct/BioGRID) [PMID 32296183]; GAPDHS (IntAct/BioGRID) [PMID 28514442, 33961781]; GOLGA2 (IntAct/BioGRID) [PMID 32296183]; GRIN3B (BioGRID) [PMID 33961781]; HNF4A (BIND) [PMID 14988562]; HPCAL1 (IntAct/BioGRID) [PMID 32296183]; INSYN1 (BioGRID) [PMID 33961781]; KIFAP3 (IntAct/BioGRID) [PMID 32296183]; KRT27 (IntAct/BioGRID) [PMID 32296183]; MTUS2 (IntAct/BioGRID) [PMID 32296183]; NCALD (IntAct/BioGRID) [PMID 32296183]; NDC80 (BioGRID) [PMID 34079125]; PRPH (BioGRID) [PMID 34079125]; RINT1 (IntAct/BioGRID) [PMID 32296183]; SYNE3 (BioGRID) [PMID 34079125]; TOP3B (BioGRID) [PMID 35748872]; TP53 (BioGRID) [PMID 32807901]; TRIM11 (IntAct/BioGRID) [PMID 28514442, 33961781].
C19orf44 interacts with TRIM25 (BioGRID) [PMID 29117863]; UBC (BioGRID) [PMID 16196087]; VIRMA (BioGRID) [PMID 29507755]; XPO1 (BioGRID) [PMID 26673895].